Organism: Rattus norvegicus
Source: miEAA, miRBase Cluster precursor

microRNAs (2):
rno-mir-340-1, rno-mir-340-2

microRNA set: chr10 35558983 35571852
